Organism: Homo sapiens
Source: ChEA3 tissue library, pancreas
Content: genes co-expressed with the factor in samples of this tissue

Co-expressed genes (300):
UBE2FP2, SLC26A9, ANKRD36B, AP000347.4, RP11-616K22.1, GAK, C9orf50, NOXA1, GCC2, ANKRD18A, TMC5, CTA-963H5.5, ASPSCR1, SYNE2, ZFC3H1, EPS8L3, CEP152, RPL7P14, RNPC3, AKR7L, SPACA4, RP11-635N19.2, ARHGAP8, AP000347.2, CRACR2B,
SPDYE4, RABEP2, GOLGB1, ERICH1, STAG3L3, PDCL3P5, ESCO1, CCDC144BP, RDH13, SPDYE10, FOSL1P1, CYP3A5, PA2G4P4, BOD1L1, IDUA, TRPM4, NEIL1, CABIN1, AL691477.1, RP11-231C14.4, CC2D1A, FUT2, MLPH, ABO, AC003989.3,
NANOGP7, TMC4, CARD14, TRMT1, RBM41, PALM3, ASLP1, WASH7P, SIGIRR, USP36, STAG3L2, ANKRD26, PERM1, ZMYND15, POLR3GP1, YJU2B, KRT18P5, INSL3, HSH2D, WASH3P, ANKRD36, ANKRD20A5P, AC093826.1, CCDC57, TCF25,
FAM156B, RP11-392E22.9, GOLGA8A, RPSAP16, HOOK2, CFAP44, AC073657.1, AC005086.2, MIR1199, ZFPM1, CDK11A, SACK1E, CYP2C9, ANKS3, RASAL1, PLEKHN1, ARID4B, SZT2, CDC37, GOLGA8B, ANGPTL8, KRTAP5-1, CTB-159G17.3, S1PR4, NKTR,
ABCA7, SFSWAP, RABL6, RNASET2, SPPL2B, CAPN12, OR7E128P, ANKMY1, CTD-2275D10.2, RP3-449O17.1, ANKRD36C, FAM86DP, AKAP9, KIFC2, FAM193A, CCDC191, NRDE2, CCDC159, RP11-241F15.5, MYL5, PNKP, AC092933.4, CCDC146, LLGL2, GGA1,
SLC6A21P, PROSER3, AC005077.8, AL354828.2, ENTPD2, NPIPB11, SEMA3B, RP11-640B6.1, TMEM44, KRT8P39, PNN, STAG3L1, CEP131, AC145212.2, MROH1, NBEAL2, CTD-2026D20.3, ADAMTSL3, RP11-274B21.3, TLCD2, CTD-2583A14.11, TRAF5, ZNF517, SPDYE3, INO80B,
RP11-526A4.1, MYRF, AC073052.1, LPAR2, CCDC78, IL3RA, ZSCAN30, NPIPB5, SETDB1, ZNF692, OFD1, KRI1, EGFL8, RP5-1041C10.3, TPR, ARHGEF38, FBXO22, ZNF785, ERN2, AC004953.1, SPATA20, ENOSF1, RP13-33H18.1, WASH6P, GOLGA4,
MRI1, DGAT1, ZNF500, LRRFIP1P1, RP11-374M1.9, ZNF653, ZNF233, MST1P2, EHMT1, RP11-229P13.2, NCOR1, TBC1D17, PLEKHA5, RBBP8NL, SNX29P2, ADAT3, GATD1, RP11-749H20.3, KCNK6, AC009120.3, SLC26A8, ANKRD11, CEP290, FBXO15, RP11-627K11.3,
MZF1, DENND6B, SIRT7, MSLNL, BAIAP2L2, DOCK6, HSF4, PRR5, BDP1, RPL7L1P12, SPRN, ASB6, PICK1, ZBTB7A, CLASRP, BAZ2B, CDC42BPA, WFDC11, RHOT1P1, RP11-438E8.2, OR2AO1P, CHKB, RRN3P3, STAT6, MPHOSPH8,
CAPN8, ACIN1, AGAP5, NEK8, MAP2K7, RP11-737O24.3, OPLAH, SLC27A1, ADAP1, SH2D3A, FCRL5, CIAO3, RESF1, RPS26P45, LUC7L3, AKAP13, GLI4, AC026348.1, CDK11B, KRT18P52, RPL7L1P3, DNASE1, SULT1A3, SCART1, RING1,
CCDC142, HDAC10, NFATC2IP, EIF4HP2, SLTM, SULT1C2, GRAMD1A, RP11-86K22.1, DUSP18, RIF1, ANKDD1A, VPS9D1, NBPF11, CROCCP2, FXYD4, AC007000.10, PRKRIP1, SRPK3, KMT2B, MC1R, PCSK4, KLK4, AC004824.1, AC004824.2, FO538757.1,
ARHGEF16, NUTM2G, PLA2G6, PDE4A, ARHGEF1, GFUS, ADAMTS14, INTS11, MAB21L3, AC141586.5, SGSM3, FSCN2, FARP2, TSHZ2, FBXW4P1, APBA3, UBALD1, MIPEPP1, IRF3, GPT, ARRDC1, KMT5C, EPS8L1, CLK3, AC023283.1

Transcription factor: ONECUT3 (one cut homeobox 3)
